Organism: Homo sapiens
Source: Harmonizome dataset GO Molecular Function Annotations 2025
Set type: molecular function
Association: gene-molecular function associations from curated gene annotations
Measurement: association by literature curation

Genes (8):
CBR1, CBR3, DCXR, DHRS1, DHRS2, DHRS4, DHRS4L2, DHRS7

Gene list: carbonyl reductase (NADPH) activity
Catalysis of the reaction: R-CHOH-R' + NADP+ = R-CO-R' + NADPH + H+. (Gene Ontology, GO_0004090)
Link: http://amigo.geneontology.org/amigo/term/GO:0004090
